Phenotype: decreased bleeding time
Species: Mus musculus
Database: Mouse Genome Informatics, Mammalian Phenotype annotations of single-gene genotypes
Description: less than the normal duration of blood flow after skin puncture; indicative of platelet and capillary function
Identifier: MP:0005607
Synonyms: reduced bleeding time
Parent terms: is a abnormal blood coagulation
Child terms with annotated genes: decreased prothrombin time (4); decreased partial thromboplastin time (3)

Genes whose perturbation gives this phenotype (12):
- Gpx3 (glutathione peroxidase 3): Gpx3<tm1Jlos>/Gpx3<tm1Jlos> PMID:21518981; Gpx3<tm1Jlos>/Gpx3<+> PMID:21518981
- Akip1 (A kinase interacting protein 1): Akip1<em1Cya>/Akip1<em1Cya> PMID:35474062
- Pros1 (protein S (alpha)): Pros1<tm1.2Grl>/Pros1<+> PMID:19729839
- Rgs18 (regulator of G-protein signaling 18): Rgs18<m1H>/Rgs18<m1H> PMID:25969426
- Tyrp1 (tyrosinase-related protein 1): Tyrp1<b-J>/Tyrp1<b-J> PMID:6696991
- Nt5e (5' nucleotidase, ecto): Nt5e<tm1Jsc>/Nt5e<tm1Jsc> PMID:15358667
- Asgr1 (asialoglycoprotein receptor 1): Asgr1<tm1Sau>/Asgr1<tm1Sau> PMID:18488037
- Hrg (histidine-rich glycoprotein): Hrg<tm1Wja>/Hrg<tm1Wja> PMID:15869579
- Pdlim7 (PDZ and LIM domain 7): Pdlim7<Gt(OST445990)Lex>/Pdlim7<+> PMID:24278323; Pdlim7<Gt(OST445990)Lex>/Pdlim7<Gt(OST445990)Lex> PMID:24278323
- Gp5 (glycoprotein 5 platelet): Gp5<tm1Drp>/Gp5<tm1Drp> PMID:10557321
- Mitf (melanogenesis associated transcription factor): Mitf<Mi-wh>/Mitf<Mi-wh> PMID:6696991
- Gdf15 (growth differentiation factor 15): Gdf15<tm1Sjl>/Gdf15<tm1Sjl> PMID:23231375

Further genes annotated to more specific terms (4):
Bmal1 Mfng F3 Gm41610
